Increased corneal thickness
Homo sapiens, Human Phenotype Ontology gene annotations

A increased anteroposterior thickness of the cornea.

Identifier: HP:0011487
Parent terms: is a Abnormal corneal thickness

Genes with this phenotype in their diseases (5):
- DCN (decorin): congenital stromal corneal dystrophy (OMIM:610048)
- FGF10 (fibroblast growth factor 10): Lacrimoauriculodentodigital syndrome (ORPHA:2363, very rare)
- FGFR2 (fibroblast growth factor receptor 2): Lacrimoauriculodentodigital syndrome (ORPHA:2363, very rare)
- FGFR3 (fibroblast growth factor receptor 3): Lacrimoauriculodentodigital syndrome (ORPHA:2363, very rare)
- SLC4A11 (solute carrier family 4 member 11): congenital hereditary endothelial dystrophy of cornea (OMIM:217700); Congenital hereditary endothelial dystrophy type II (ORPHA:293603, very frequent)
